Organism: Homo sapiens
Source: ChEA3 tissue library, muscle
Content: genes co-expressed with the factor in samples of this tissue

Co-expressed genes (300):
FBXW4, FOXO4, RXRA, IPO13, PROB1, PDK2, EEF1A2, NEURL1, ARHGEF10L, CBX7, ILRUN, DENND4B, FXYD1, TCEA3, PEX5, USP19, PACS2, LRRC20, KCNA7, ASB10, STIM1, PLPP7, KCNJ11, WDTC1, MAPK12,
SBK1, PACSIN3, AKAP1, CNKSR1, ZNF76, PIP4K2B, SEMA6C, KCNJ12, CAMK2A, ARAF, SGCA, TRAPPC9, MYADML2, CRAT, UBAC1, TEF, TMEM94, LRRC14B, DYRK1B, NLRX1, ADSS1, RGMA, DUSP26, CACNG1, MEF2D,
KIF1C, MVB12B, CAMK2B, RNF123, GAMT, MLLT6, SMTNL2, RNF10, SYPL2, TNNC2, TCAP, ZBTB47, DMTN, VPS4A, SHISA4, AMIGO1, MAF1, TMEM38A, SEMA4D, DCAF11, CACNB1, ANK1, CLUH, TADA2B, ACHE,
ST3GAL3, NATD1, POU6F1, TMEM143, FAAH, KLHL38, SLC29A2, ACADS, TMOD4, COX6A2, FITM1, SCN1B, CCDC69, DVL1, TRAK1, PPM1J, MAPT, ASB16, CAND2, ART1, TMEM201, GYS1, LDHD, CUEDC1, OGDH,
RNF157, PPP1R1A, TECR, MYOZ3, IDH2, TBC1D17, KEAP1, SYNPO, PHKG1, EEPD1, NOL3, ATP2B2, PGAM2, CACNG6, HDAC11, COQ8A, RTN2, USP2, TMEM52, C19orf47, CHCHD10, RPL3L, SLC24A3, FHL3, ENO3,
KCNT1, MACROD1, SH2B2, FLII, CNNM4, IMPA2, TLE2, LMO1, TFEB, PEBP4, NDUFV1, ACO2, PYGM, DUSP29, ASB12, TRIM54, PPP1R3F, FHOD1, BTBD6, SPEG, PRPF40B, ZNF784, PTP4A3, UBE2D4, MYLK2,
ANKRD23, HJV, RILP, CARNS1, MAMSTR, CFAP46, TNNI2, ATG4D, SLC25A42, PARVB, FASTK, DEXI, HHATL, KLHDC3, SMTNL1, APOBEC2, PERM1, ZNRF1, ZER1, AKT2, NMNAT3, DHRS7C, NUDCD3, ACSS2, DUSP13B,
TNNT3, KCTD2, UCKL1, RMND5B, RPUSD4, STK25, PANK4, CIROZ, ATP2A1, PDE4A, MAU2, ORAI1, SDHA, SIRT3, LSM14B, NFE2L1, C3orf18, TRIM7, PCIF1, SCN4A, VWA7, ZNF853, KCNS3, D2HGDH, CARM1,
STBD1, ECSIT, DCAF5, ZNF710, STAT5B, HAGH, DYNLL2, PGM1, CBFA2T3, CPT1B, LBX1, USF2, WDR62, C22orf39, MFN2, GPD1, BIN1, GPIHBP1, POLL, RASD2, RSAD1, MIEF2, ZNF592, CCDC28B, MYOZ1,
MDH2, HEXIM2, UBL4A, MYBPC2, HADH, ALKBH5, ARHGEF15, CRY2, RCSD1, ACADVL, ALDH1L1, SLC25A11, DBNDD2, CTDNEP1, HIF1AN, PLCD3, EXOC3, TOM1, FYCO1, PLCD4, BAG1, TUBA8, MRPL38, DCAF8, COQ9,
PHF2, TLE5, MAP6D1, SRL, FAM50B, ZNF423, GOT2, ARX, CLCN1, SATB1, PLA2G4F, P2RY2, AGPAT3, RASA4, MAP2K7, GPT, FAM53B, MARCHF2, SRPK3, PRKN, RORC, TRIP10, FBP2, PRKACA, ZNF672,
CASQ1, KAT8, JPH2, MOB2, NPEPL1, KBTBD12, CHRNA10, DGKZ, GIMAP6, ESRRA, GPR157, CLIC5, ECH1, PFKFB1, MAOB, ASB2, SAMM50, MIB2, DGLUCY, ZNF358, FEM1A, KANSL3, RASA4B, MAP3K10, S100A1

Transcription factor: THRA (thyroid hormone receptor alpha)
